Organism: Drosophila melanogaster
Source: Gene Ontology annotations
Aspect: cellular component
Evidence codes: IBA biological aspect of ancestor; IDA direct assay

Genes annotated directly (5):
- Sse (Separase): located in, IDA PMID:26778495
- Hmr (Hybrid male rescue): located in, IDA PMID:24651406
- Rif1 (Rap1 interacting factor 1): is active in, IBA
- Rad17 (Rad17): is active in, IBA
- Lhr (Lethal hybrid rescue): located in, IDA PMID:24651406

Further genes annotated to more specific terms (5):
- ver (verrocchio)
- tea (telomere ends associated)
- cav (caravaggio)
- moi (modigliani)
- HipHop (HP1-HOAP-interacting protein)

GO term: chromosome, telomeric repeat region
A complex of DNA and protein that seals the end of a chromosome. The telomeric repeat DNA consists of simple tandemly repeated sequences specific for each species. Typically one strand is G-rich and the other C-rich. The G-rich strand forms a 3'-terminal overhang, the length of which varies with species. The single strand overhang is bound by a variety of proteins, including telomere capping proteins that bind to the single-stranded DNA and seal the telomeric loop.
Identifier: GO:0140445
Parent terms: is a chromosome, telomeric region
Child terms with annotated genes: telomere cap complex (5)
